Organism: Homo sapiens
Source: Harmonizome dataset NURSA Protein Complexes
Set type: protein complex
Association: protein-protein complex associations by identification of protein in complex recovered using IP-MS
Measurement: protein complex by immuno-precipitation followed by mass spectrometry

Genes (206):
AAK1 AAR2 ABCF3 ACLY ACTB ANLN BHLHE40 BLM CAND1 CCAR2 CCDC25 CCT3 CCT5 CCT6A CCT8 CDC5L CFAP210 CGGBP1 CIZ1 CKAP5 CLASP2 CNOT1 COIL CPD CPLANE1
CPS1 CPSF1 CRBN CUL4B DCD DDX17 DDX19A DDX21 DDX39A DDX5 DDX56 DIAPH1 DKC1 DNM1L DNM2 DPP3 DSG1 EEF2 EFTUD2 EIF3F EIF4A1 EIF4A2 EIF4A3 ELAVL1 ELOA
ENO1 EXOSC10 EXOSC4 FASN FEN1 FHL3 FKBP15 FLACC1 FLII FUBP1 GAPDH GAPVD1 GATAD2B GCN1 GEMIN5 GTF2I GTF3C1 HCFC1 HDAC1 HLTF HNRNPA1 HNRNPH2 HNRNPK HNRNPM HNRNPU
HSD17B4 HSP90AA1 HSP90AB1 HSP90B1 HSPA1A HSPA2 HSPA5 HSPA6 HSPA8 HSPB1 HSPD1 IQGAP1 JAKMIP2 JUP KANK2 KDM1A KHDRBS1 KHSRP KIF23 KIF2C KPNA2 KPNB1 LIG3 LMNA LOC100130283
LRATD1 MAD1L1 MAGED2 MATR3 MDC1 MRE11 MYO1E NBN NEDD1 NELFB NELFCD NIBAN2 NME7 NOLC1 NOP56 NUCLEOLIN NUMA1 NUP107 NUP153 NUP155 NUP98 OXSR1 PARP1 PBRM1 PCBP1
PCBP2 PDS5A PHF14 PHGDH PHKA2 PHKB PIK3CA POLDIP3 POLR1A POLR1C POLR2E PPFIA1 PRDX1 PRPF19 PRPH PTBP1 RABGAP1 RACGAP1 RAD50 RALBP1 RANGAP1 RBM39 REPS1 RFC1 RFC2
RFC4 RIF1 RPL10A RPL11 RPL27 RPL8 RPLP0 RPLP2 RPRD2 RPS4X RUVBL1 RUVBL2 RXRB SCAF8 SEPTIN9 SF3A1 SFPQ SMAD2 SMARCA4 SMARCA5 SMC1A SP1 SPTY2D1 SSR1 STAT3
TAF6 TARDBP TAX1BP1 TCOF1 TNPO1 TOP1 TOP2A TOP2B TRIP13 TUBA1B TUBA1C TUBA3E TUBA4A TUBB TUBB2A TUBB3 TUBB4B TUBB6 TUBG1 TUBG2 TUBGCP2 TUBGCP3 TUBGCP4 TUBGCP5 TUBGCP6
UNKL VIM XPO1 XRCC6 YWHAZ ZBTB21

Set: BL508 (BRE)
